# PMC3102668-pone.0019774.s021.xls-LT8 Vs LT7-down Regulation-Human Gene

Organism: Homo sapiens
Source: Enrichr library Rummagene signatures
Set type: gene sets mined from supplementary tables of open-access papers
Resource: https://rummagene.com/

Labelled down (78):
ATP6V1E1 ATP6V1G1 NME2 NDUFV2 RPSA2 FCGR3B ATP5F1B DHDH GADD45G ARPC1B GADD45A NTN1 GMPR2 HADHA ACADM DDOST COQ5 ACADS LDHB ADIPOR2 FABP3 PLA2G7 STX7 HADH ACACB
SUCLG1 RYR1 PPP1CB DDIT4 TPM2 PLN HSP90B1 RPL14 CASP7 ATP5PO DCN RPS20 NDUFB9 RAP1A AKR1B1 ENO3 PSMB5 MYH7 ATP5F1A NME2P1 GPX4 COX17 HSP90B2P ACADL ECI2
ARPC3 NME1-NME2 ELOC NDUFB6 FCGR3A ARHGEF11 ECH1 RAD23B GOT1 PSME2 UGP2 PSMB4 EPHX1 IRF9 COX7C ACO2 CKMT2 ACTN2 TPM3 RPSA ANGPTL4 CA14 VPS28 PPARGC1A CAT
IDH3A CETN2 MAGED1

Study: PMC3102668
